Transcription factor: HOXB5 (homeobox B5)
Species: Homo sapiens
Database: ChEA3 tissue library, lymphatic
Content: genes co-expressed with the factor in samples of this tissue

Co-expressed genes (300):
HOXB6, AK2, GAPDH, HM13, PGD, LHX1, GZMA, CRISPLD1, IVNS1ABP, YARS1, GZMB, FTH1, PGAM1, ENO1, STYK1, LTA, EBP, BHLHE40, AC011513.3, PSAT1, PKM, AGTRAP, ARHGAP40, CCL3, HAVCR2,
ALDOA, CCNA1, KIAA1217, ERI1, PGDP1, NKG7, TPI1, CYP26A1, MAD2L2, APOL2, DHCR7, IFNG, ALOX5AP, FBXO6, GPI, KIR3DL3, GYG1, LIMK2, RRM2, DDIT4L, CDCP1, WARS1, SNX18P7, SFTPD, IL33R,
SLAMF7, DNAAF3, RP11-114F3.2, CIMIP2B, BCL2L1, MTHFD2, RTN3, PSMD11, MUCL1, CASR, CASP7, ADGRG3, HMGB1P23, CSTF2, HOXB9, NDFIP2, HS6ST2, DHFRP1, TM6SF1, CDH20, CSF2RB, SARS1, BAK1, PLIN2, HMSD,
IL2RB, SHMT2, B4GALNT1, FTH1P5, RP11-298A10.2, MRPL37, MTND2P23, DPP4, MIEN1, PPME1, CD274, ERG28, PTGER3, CCR1, EIF4EBP1, RHEBL1, RP11-191A15.1, HROB, PGK1, PSMB2, CCL1, RP11-686D22.3, APBB2, PIGT, NLRP2,
GDE1, SERPINB8, SMPD4, ARF1, TAGLN3, GAPDHP23, CCL4, PORCN, GPR84, RNF157, CORO7-PAM16, CCDC74B, TGM5, CEACAM5, HOXA11, ENO1P1, PTTG1, SLFN12, GYS1, CEACAM6, KLRC1, CEACAM7, CCDC74A, FOXR1, APOL1,
TK1, GAPDHP27, TUBG1, SERPINB3, DNAJB11, LYZL1, GRB7, ERMP1, FKBP1B, LYPD2, S100A11, AQP5, PGAP3, NUDT5, TPI1P3, MUC4, MORN2, PLEKHS1, LDHA, CHAC1, TSPAN1, ERBB2, FTH1P4, SLC1A5, EPS8L1,
SLPI, BPIFA1, CEP15, RP11-757G14.3, SCGB1A1, CAPN13, BASP1P1, ARHGEF33, GAPDHP74, PSAT1P1, MARS1, GMNC, ACAA2, RP11-686D22.7, EGLN3, RALB, SIX1, WFDC2, GHSR, CDC6, CTD-2587H24.4, NCAM1, GOLGA8IP, GJB3, COMT,
ASNSP1, PSMD14, GPRC5A, RP11-159J3.1, LCN2, PSTPIP2, PSMA1, KPNA2, VCF1, KLF8P1, ITM2BP1, GAPDHP71, SFXN1, GAPDHP32, ACAT2, MYO5B, IGFL1P1, LOC102723475, DPAGT1, AURKA, THAP10, S100A2, OTX1, SERPINB4, P4HA1,
ISOC1, TXLNA, SDC4, RGS6, NRM, ACTBP7, KLHDC7B, SLFN13, RIBC2, SCEL, PLA2G3, SLAMF1, MRPS6, ACTBP14, STIP1, CDCA5, PSMC4, FRMD4B, GLB1, RP11-149F8.3, PPP1R1B, NUS1P2, CXCL17, CIMIP1, ETV3L,
BGLAP, DNM1P34, TCF19, C14orf39, PI3, MCIDAS, CYP2S1, GAPDHP21, FASLG, RAB25, ACTG1P11, ACTG1P2, PSMA5, LACC1, IL31RA, PDIA3, FCER1G, GBA1, STIL, AK4P1, SLC25A44, HS6ST3, SYT11, KRT4, PKMP5,
CISH, CIAO2AP1, SURF4, PSMA3, GLRXP3, TANK, TFG, SLC6A14, GYG1P1, RP4-592A1.2, NCDN, CTD-2571E19.3, MTFR2, DSCC1, JPT1, PPIL1, ACOT4, MIF, ZNF736P1Y, TIMM23, PSME2, RP11-235E17.5, RP11-64K7.1, MCRIP2P2, PIGS,
HYAL3, RP1-140J1.4, GCNT3, PDZK1IP1, UPK2, RAB33A, DMRTA2, RP11-438E8.2, UBE2T, FES, CASP3, KIR2DL4, RAB8A, PSMA6, GAPDHP69, CLIC1, NABP2, AC098592.7, NPM1P17, PSMC1, GNG5, SH3RF2, UBE2C, TCN2, SMIM22
